Organism: Homo sapiens
Source: Harmonizome dataset TargetScan Predicted Nonconserved microRNA Targets
Set type: microRNA
Association: target gene-microRNA associations predicted using nonconserved miRNA seed sequences
Measurement: association by computational motif search

Genes (361):
WWP2, GRAMD1C, HSD17B13, SEC62, ENPP3, CDC42BPA, TKTL2, HEPACAM2, SMIM9, SPATA31C1, PARP12, LINC02877, LEPROTL1, NRG1, NHLRC3, C5orf15, PPP2R1B, USH2A, DNAJC24, RNF113B, ETFDH, COL5A2, MAGI1, CCNP, SLC10A4,
EXOC6, ZDBF2, ZNF438, DGKE, SLC25A16, ZNF250, DNHD1, POLDIP2, SLC30A8, SPATA31C2, NDRG4, SOX17, SLMAP, SYT4, TMPPE, TSPY1, MRPS23, PRRG1, TSPY2, ERO1B, ZNF761, FLVCR1, ZNF226, HRH4, PRR27,
APLF, TTC3, SIPA1L2, TCEAL7, CLVS1, GCSH, SYTL2, NDUFAF4, TSPY4, TSPY3, FSHR, LINC02915, ZNF578, LINC01205, TUFM, SLAMF1, ALDH18A1, WFDC12, ALDH1A2, PSME4, LRRTM4, ZNF28, ACLY, ZNF701, PARP9,
CLASP2, ZNF18, MORC3, VMP1, PUDP, DENND1B, TRIM38, PLP2, UFL1, KIF3A, CA13, PARVG, C2CD4A, ZNF611, COMMD9, PCDHB13, HNRNPA3, BEST1, SKI, AFG1L, ITGA6, MTHFD2, ARHGAP6, MTMR8, ANO2,
IRF2BP2, DISC1, MTR, TBC1D26, ZNF385C, VPS41, FPR3, MIA3, CACUL1, TCFL5, CHFR, CDH6, MRPL58, GORASP1, MCM6, HBEGF, ZBTB18, PKD2, SULF2, MLLT11, PLCH1, PLET1, C2CD2, DCAF12L1, ZNF257,
SCN5A, SMIM8, TSC22D2, PLP1, THAP5, TMT1B, EI24, GLE1, SLC4A10, TRAPPC13, SCML4, IL13RA1, KIAA0040, BMX, PAQR5, SCRN3, FBXO22, CRTAM, PGK1, OSTM1, SCD5, DRC3, TPD52L3, FGFBP3, FBXO17,
FUT5, DCLK3, KRT35, DNAJA4, ATP10D, COPG2, ZFYVE26, XIRP2, A1CF, ENTPD1, YPEL5, NUDT13, ZNF814, MCAT, CDK19, BCL7B, PYCR2, SDR9C7, NFX1, TBCEL, RUNX1, CLPB, APH1B, SMCHD1, NEUROD1,
ARHGEF33, NDUFAF6, PALM2AKAP2, PCMTD2, ZNF503, DENND5A, DCDC2B, CRY1, FUT9, SCARA5, CARF, ZNF648, SMLR1, ELF1, PLPP5, OAS1, ZC3H12D, CCDC144NL, ACAD9, ITFG1, DIPK2A, APPL1, ANKRD46, INPP4A, KLHL7,
RBM41, RNF103, SYNPO2L, KLF9, ZNF677, ACAP2, ABAT, PLAT, PGRMC2, H2BC18, SH2D5, MAN1C1, RAD18, PCSK6, JOSD1, C3orf62, GPR62, SOAT1, TADA2B, PARK7, ZNF813, PRKN, GUCY1A1, WDR77, TYRO3,
MTRR, ADGRF2P, PAPSS2, MMP26, CCDC43, OLFM3, PPID, DNAJC6, ANKRD10, TRPA1, DDX3Y, LOC100506688, ZNF552, WFDC8, MIER1, UBXN2B, OXR1, BMI1, KPNA5, FAHD1, RAPGEF3, KCNV1, SLC16A7, KLHL14, LEPROT,
ERCC6, C4orf33, KCNA4, COMMD3-BMI1, NALCN, GPBP1, VCAN, PPP1R17, MRS2, KLHL5, CST6, CYP4V2, MTCL1, RNF114, SP8, GCSAML, FSTL5, ING1, TASOR, ATP8B4, ARRDC4, GDPD4, FBXL7, MAPRE2, ZNF415,
STAM2, ZNF468, BLZF1, GSKIP, COMMD2, TCAF2, GIMAP8, DDX31, F11, GGA3, GOLM1, P2RX2, EDNRB, NSUN5, UBE2L6, PPHLN1, GNE, ZDHHC15, NAV3, CALCA, NUDT12, TRNT1, CLCC1, NUDCD3, TRIOBP,
CRTC3, RRM2B, CFAP70, FLRT3, FMN1, DIS3, ATP5MG, MS4A2, ZNF177, CHM, BNIP2, GALNTL5, ZNF559-ZNF177, KIAA0408, FCRL5, SFTPA2, ARK2N, ZMYM6, COLGALT2, CLEC1A, IL17RD, NFAM1, PROM1, ACBD4, SLC66A1LP,
MRPL3, UTP18, KIAA1549L, ZFAND6, IL7R, TJAP1, TP53BP2, TLR8, GPRIN3, GEMIN8, RNF144A, B4GALT5, SLC46A2, NBEA, WIF1, ANGPTL3, CSNK1G1, FOXN2, TIAL1, SCN1A, SRPRB, CNKSR2, CD53, MUCL1, ANP32E,
KANSL1L, THAP1, SRP9, XKR6, GIGYF2, PBX1, ANKH, SLC25A18, AGL, KRT12, VPS39

Gene set: hsa-miR-758
microRNA 758. microRNAs (miRNAs) are short (20-24 nt) non-coding RNAs that are involved in post-transcriptional regulation of gene expression in multicellular organisms by affecting both the stability and translation of mRNAs. miRNAs are transcribed by RNA polymerase II as part of capped and polyadenylated primary transcripts (pri-miRNAs) that can be either protein-coding or non-coding. The primary transcript is cleaved by the Drosha ribonuclease III enzyme to produce an approximately 70-nt stem-loop precursor miRNA (pre-miRNA), which is further cleaved by the cytoplasmic Dicer ribonuclease to generate the mature miRNA and antisense miRNA star (miRNA*) products. The mature miRNA is incorporated into a RNA-induced silencing complex (RISC), which recognizes target mRNAs through imperfect base pairing with the miRNA and most commonly results in translational inhibition or destabilization of the target mRNA. The RefSeq represents the predicted microRNA stem-loop. [provided by RefSeq, Sep 2009] (NCBI Entrez Gene Database, 768212)
Link: http://www.targetscan.org/cgi-bin/targetscan/vert_70/targetscan.cgi?mirg=hsa-miR-758
